Organism: Homo sapiens
Source: Probes & Drugs

Targets (7):
- GRIN1 (glutamate ionotropic receptor NMDA type subunit 1): biochemical pActivity 4.92
- GRIN2A (glutamate ionotropic receptor NMDA type subunit 2A): biochemical pActivity 4.92
- GRIN2B (glutamate ionotropic receptor NMDA type subunit 2B): biochemical pActivity 4.92
- GRIN2C (glutamate ionotropic receptor NMDA type subunit 2C): biochemical pActivity 4.92
- GRIN2D (glutamate ionotropic receptor NMDA type subunit 2D): biochemical pActivity 4.92
- GRIN3A (glutamate ionotropic receptor NMDA type subunit 3A): biochemical pActivity 4.92
- GRIN3B (glutamate ionotropic receptor NMDA type subunit 3B): biochemical pActivity 4.92

Compound: PD181408
